putrescine binding
Canis lupus familiaris, Gene Ontology annotations

Binding to putrescine, 1,4-diaminobutane, the polyamine formed by decarboxylation of ornithine and the metabolic precursor of spermidine and spermine.

Identifier: GO:0019810
Parent terms: is a polyamine binding; is a cation binding
Aspect: molecular function
Evidence codes: IEA electronic annotation

Genes annotated directly (1):
- AMD1 (adenosylmethionine decarboxylase 1): enables, IEA
